# KDM2B (lysine demethylase 2B)

Organism: Homo sapiens
Source: ChEA3 tissue library, upper GI
Content: genes co-expressed with the factor in samples of this tissue

Co-expressed genes (300):
FABP5P1, RPS3AP30, NMNAT1P1, RP11-326E7.1, RP11-93K22.1, SKP1P1, USP8P1, FABP5P10, OTOG, H3C9P, HSPA8P1, EDNRB, EID2B, JPH1, RP11-188C12.2, HSD17B2, SEMA4D, GPSM1, KLHL18, STAC2, PRDM12, PHF2, SLC12A8, CTXN3, STC1,
CELSR3, HNRNPA3P4, P2RY4, HOXA2, RPL23AP83, RPS7P7, RP11-279E1.1, WI2-2373I1.1, SALL1, LARP1BP3, PGM5P4, OPCML, CT45A2, MTMR2, MTATP6P3, VN1R82P, AC138517.4, AC006195.2, PLPPR4, CCR12P, CTC-303L1.1, ENO4, RP11-266I3.1, RPL23AP46, FZR1,
CTD-2086L14.1, RP1-309K20.6, RP11-397P13.7, POU4F2, GPSM3, LIN28B, RP11-51L5.5, KRABD2, PGM1, AOX3P, PELI1, RPL7AP6, RP1-228P16.1, SYN3, HRH2, LRRC73, RP11-526K21.2, HTR7P1, CPSF7, LIMCH1, MBTPS2, TUBA8, EPDR1, STRA6, ATOSA,
CTB-31N19.4, RP11-151H2.3, RP11-214O14.1, MSL2, RPL7P59, CASK, DNAJC17, INSC, FXR2, FMO3, YY1, RP11-228M15.1, SLC14A2, FRMPD3, DIRAS3, CDK8, CCL2, RNGTT, CMTM5, SULT1C5P, PGRMC2, TP53, POSTN, PANK4, HSPBAP1,
CNTN6, PRKCD, SPHAR, SGPP1, TCF7L1, SYCP1, RP11-34P13.15, NADSYN1, LYPD4, TMEM132C, PIWIL1, INPP5E, RPS2P4, RBL1, DGLUCY, ZSCAN10, C15orf61, EXOC8, ACOX2, EIF4A1P2, DNM1P34, LHFPL5, RMDN1, GPR83, GNL3L,
TGIF2, RP11-402J6.3, ST13P21, SIGLEC8, SLC9A9, TRIM35, PES1P2, LENG8, E2F1, ARMC12, PPP1R2P4, ACTR10, LRRC45, CTD-2213F21.1, RBM22, CLIP2, FLRT1, IFITM1, CWF19L1, CH17-296N19.1, RBM10, CH507-9B2.9, POMT2, EPHA3, PWWP3B,
SNX21, RLBP1, C21orf91, MTUS2, FREM1, RPL31P54, HMGB3P17, IL40, OR7E13P, ARHGAP19, SCARF2, ZNF385C, KCNC2, OR7E104P, HNRNPUL2, RPL21P136, RP11-56B16.2, RP11-390K5.1, RAP2B, NETO2, C14orf93, RP11-745O10.4, WDR35, ADAMTS5, RP11-543P15.1,
RP11-550C4.4, RP11-64K12.1, SLC25A29, NT5C3B, IL15, RP11-534L20.4, ASPSCR1, CCDC102B, ABCA2, AGAP3, NACAP8, ARL4AP2, METTL23, YWHAZP6, CYFIP1, BHMT, MCHR1, SPRED1, AC013470.8, RP13-1032I1.10, CHST6, RPL6P21, TMEM250, DAND5, DYNC1I1,
RPL12P44, C1orf216, SLC6A2, RP11-603J24.9, RP11-231C14.4, AC008264.4, CHMP7, ZNF804A, C9, PDE1A, PPIAP11, RP11-302I18.1, PEX6, LYRM9, PPP1R3A, ZC3H7B, USP49, TM7SF3, SF3B3, MAPRE3, EEF1A1P36, MAMSTR, ACAA1, ZMAT4, AP000347.2,
CTD-2528L19.3, RP11-417L14.1, GSE1, PNO1, RANBP6, B3GALNT2, BFAR, PRKY, RUNX1, GDAP2, NBPF25P, RPL7P31, LGALSL, AC009245.3, OSBPL11, NIT2, CRAMP1, GCM2, RP11-730A19.5, MYL12BP2, NEDD1, SCART1, NXT1P1, RAB5IF, EMP3,
RPL9P31, LLNLR-285B5.1, TNNT2, RFLNB, AC008280.1, SEMA5A, RPA4, POLR1A, AC093716.1, CD6, ZNF197, UHRF1, ARHGAP31, MORC2, RP11-3B12.4, CMTM3, KIF4B, AC027612.3, NPM1P33, SDAD1P1, RPL7P26, NDUFB4P1, MS4A10, PFN4, PCCA,
RP11-644F5.17, NEK3, BP-21201H5.1, CTD-3066C23.1, POLK, MTHFD1, PLEKHA2, OTX2, RPS3AP42, SEMA6B, ARFGAP2, DDO, MMP2, VRTN, CTC-539A10.7, RP11-23F23.3, RPL15P3, NMUR1, ECHDC3, MYO18B, PAX4, INCENP, CTD-2302E22.1, FAM227A, ADGRF5P1
